Organism: Gallus gallus
Source: miRDB v6.0
Method: targets predicted by MirTarget, scored from 50 to 100; a score above 80 is most likely real

Predicted targets, score 80 to 90 (238):
MIER2, MEX3D, BNC2, TAOK1, ESYT3, PUS10, RIT1, RNF220, KLHL32, CEP170B, RAI14, SEPTIN4, GLCCI1, IL1RAPL2, ARHGEF3, LRRC8D, POLR3G, BCOR, CBX7, AACS, EPHA10, PLCH1, YTHDF2, INPP5F, SLC35A3,
ALG1, FAM110B, MAP3K13, SLCO5A1, RAB23, MYO16, NALCN, RHOG2, SOX3, PANK3, EPG5, MAPK1IP1L, PTPDC1, LOC427933, TLL2, PDCD5, HSPD1, G3BP2, NF1, RHBDD2, MTTP, LGR5, SH3BGRL, ATAD2B, RASEF,
SCN8A, ATP2B1, MTMR8, NABP1, GXYLT1, BTBD10, RALYL, INO80D, NUS1, TRIO, DDX11, LOC100857197, SERAC1, RFX7, PHACTR2, ZMYND8, NAV3, ASXL3, CACNB2, WIPF1, SIK3, SACK1B, SOS1, DCUN1D4, DEPDC1,
PRPF40A, TMEM47, NCBP2, PJA2, AQP3, RAB8A, CCDC88A, SIX1, PLCXD3, SHISA2, CEP112, SEMA6D, ADGRA2, TRIM2, DZIP1, RAPGEF2, ATRN, YPEL2, BOD1, ATP2A2, CAPN7, PAWR, SALL4, UBE2V2, LY86,
SGCD, GPR180, AGR2, SAMD8, STIL, RAP1B, ASPA, GABRA1, FBXL17, WDR44, PNPLA3, RABGAP1, LONRF1, NBN, MOB4, CSNK1A1, ELOVL5, TXNDC5, PTPN2, CACHD1, TCFL5, SATB1, RXFP1, RNF14, HOXA1,
ATL2, CARS, KLF9, F2R, SYP, TMEM41B, ESM1, SLC35F3, MTMR9, TYR, MIEF2, SOCS3, PIP4K2B, TBL1XR1, OGN, TMCO3, PPID, AIDA, RGS9BP, SLIT1, GPATCH11, SLC25A25, AKT1, NTRK2, SEMA3A,
CACYBP, QKI, TMOD2, SOX13, PTPRM, CDCP1, ALG10, PARK2, DNAJC13, BORA, UBN2, FA2H, TRIM23, LOC101748521, GRB10, HMG20A, RASA2, MAML1, PDCD10, PCDH17, STK10, SNAP47, UBE2D3, NR6A1, TENM1,
SH2B3, SEMA6B, SACK1F, SEC61A2, LOC107051846, HMGB3, VPS26B, THRB, RCOR1, CETN2, KCNQ5, ZBTB10, PARVB, PKNOX2, PGRMC1, ZNF592, PTPN13, SUPT3H, PUS7L, PARG, SOX30, ARHGEF6, PDSS1, PLXNA2, ZNF365,
ARL6IP5, IP6K3, ZBTB18, RNF114, TMEFF1, EED, CYP1B1, DLG5, MICU2, SNAI2, FUCA2, NR3C1, LSM14B, SMAP1, RAP2A, NUFIP2, DGKQ, CERT1, EPC2, GALNT2, LATS2, B4GALT6, SLC18A2, DCLRE1A, FOXO6,
RBFOX1, A1CF, ELMOD2, CAPN5, MFSD6, KLF13, CEP19, ARID4B, SSH2, PTP4A1, FAM46D, GLCE, SPATA6

Predicted targets, score 90 to 100 (247):
ABAT, ABRACL, ACTC1, ADAMTS5, ADAMTS6, ADAMTS9, ADCY7, ADGRA3, ADGRD1, ADRA1D, AMOTL2, ANAPC10, ANKHD1, ANKRD17, ANKRD26, AP3S1, APBA1, ARHGAP11B, ARID4A, ATOSA, ATP6V1C1, ATVR1, BECN1, BICDL1, BNC1,
BNIP3L, BRD10, C2CD2, CADM2, CALD1, CAND1, CAPZA1, CARF, CBLB, CCDC6, CCNK, CCNT2, CD99L2, CDC37L1, CHD1, CHD7, CHKA, CHL1, CHST1, CHSY1, CLOCK, CNOT9, CPSF6, CRKL, CSMD3,
CUL2, CYRIA, DCBLD1, DDAH1, DENND4A, DESI2, DLGAP4, DLL4, DPYSL2, EDEM3, EDNRA, EML4, EPB41L3, ERG, ESCO1, FAM124A, FAM199X, FAM91A1, FGD6, FHIP2A, FIGN, FNIP2, FRZB, FST, FZD3,
GALNT1, GALNT7, GATM, GCLC, GDNF, GFPT2, GIGYF2, GLIPR2, GNG10, GPR160, GRHL1, GSKIP, GYG2, HBS1L, HCFC2, HDAC9, HIC2, HSFX2, IRF4, IRX4, ITPK1, KCTD7, KDM3A, KIAA0930, KIF3B,
KLF10, KLHL20, KLHL28, KLHL42, KMT2C, KSR1, LANCL3, LARGE1, LARP1B, LGI1, LHX8, LIN28B, LNPK, LOC422106, LRCH2, LRP6, LRRC17, LRRC40, MAD2L1BP, MAN1A2, MANEAL, MAP3K7, MARCHF1, MARCHF8, MAST4,
MBNL3, MIER3, MMD, NAALADL2, NADK, NAPEPLD, NCAM1, NDEL1, NDNF, NEDD4, NEIL3, NFATC3, NR4A2, NR5A2, NRBF2, NRG3, NT5C1B, NT5E, ORAI2, OTUD6A, PAPOLB, PAXBP1, PCGF3, PDE7A, PDIA5,
PFN2, PGP, PHTF2, PIP4K2A, PLAGL2, PLPPR4, PLXNC1, PNISR, PPARGC1A, PPIP5K2, PPP1R12A, PPP1R9A, PPP3CA, PPP3R1, PPTC7, PRDM1, PRICKLE1, PROSER1, PSMD5, R3HDM1, RASA1, RASD1, RASGEF1B, REEP3, RFX6,
RHOB, RNF165, ROPN1L, RORA, RRAD, RTKN2, RUNX3, SCAMP4, SCN2A, SCN3A, SCN5A, SEC23A, SETD5, SETD7, SGCB, SHOC2, SLC1A2, SLC30A4, SLC35F4, SLC4A7, SLC7A10, SNX16, SOCS1, SON, SP4,
SPAST, SRD5A1, SRP54, SRSF7L, SSBP2, STAC, STIM2, STK17B, STK39, STOX2, STX2, TAF4B, TBC1D15, TBC1D2B, TDG, TENM3, TENT5A, TFDP1, THAP12, TM9SF2L, TMCC1, TNFRSF19, TRABD, TRIL, TTLL7,
TTPA, TWF1, UBAC1, UBE2J1, UBE3C, VAT1L, VRK1, WDR7, WNT8A, WWP1, XPO1, YAF2, YOD1, ZCCHC2, ZCCHC24, ZDHHC17, ZDHHC21, ZNF488, ZNF521, ZNF608, ZNF827, ZNRF1

Transcript models since retired from RefSeq, score 80 or more (325):
NM_001031236, NM_204265, XM_001234746, XM_003640497, XM_003640519, XM_003642990, XM_004935478, XM_004936566, XM_004936967, XM_004937533, XM_004937722, XM_004937723, XM_004937725, XM_004937731, XM_004938330, XM_004938794, XM_004939343, XM_004939868, XM_004941065, XM_004941182, XM_004941184, XM_004941185, XM_004941226, XM_004942276, XM_004942633,
XM_004943933, XM_004944723, XM_004945080, XM_004945308, XM_004945336, XM_004945338, XM_004945340, XM_004946673, XM_004946854, XM_004949695, XM_015274753, XM_015274758, XM_015275133, XM_015275134, XM_015275135, XM_015275136, XM_015275137, XM_015275138, XM_015275139, XM_015275703, XM_015275735, XM_015275736, XM_015275786, XM_015276054, XM_015276055,
XM_015276056, XM_015276060, XM_015276104, XM_015276174, XM_015276175, XM_015276370, XM_015276371, XM_015276499, XM_015276500, XM_015276501, XM_015276502, XM_015276503, XM_015276516, XM_015276517, XM_015276519, XM_015276553, XM_015276555, XM_015276556, XM_015276927, XM_015277387, XM_015277389, XM_015277581, XM_015278214, XM_015278243, XM_015278245,
XM_015278246, XM_015278247, XM_015278248, XM_015278249, XM_015278253, XM_015278254, XM_015278255, XM_015278496, XM_015278509, XM_015278639, XM_015278653, XM_015278887, XM_015278888, XM_015278889, XM_015279225, XM_015279525, XM_015280105, XM_015280187, XM_015280325, XM_015280667, XM_015281029, XM_015281040, XM_015281043, XM_015281048, XM_015281222,
XM_015281223, XM_015281224, XM_015281226, XM_015281227, XM_015281228, XM_015281229, XM_015281230, XM_015281323, XM_015281325, XM_015281326, XM_015281336, XM_015281338, XM_015281390, XM_015281400, XM_015281423, XM_015281424, XM_015281426, XM_015281427, XM_015281430, XM_015281573, XM_015281656, XM_015281657, XM_015281790, XM_015281920, XM_015281921,
XM_015282324, XM_015282485, XM_015282543, XM_015282565, XM_015282570, XM_015282582, XM_015282680, XM_015282682, XM_015282683, XM_015282684, XM_015282686, XM_015282763, XM_015282797, XM_015282800, XM_015282801, XM_015282802, XM_015282803, XM_015282804, XM_015282814, XM_015282815, XM_015283299, XM_015283791, XM_015283899, XM_015284051, XM_015284053,
XM_015284488, XM_015284677, XM_015284681, XM_015284829, XM_015284841, XM_015285083, XM_015285284, XM_015285293, XM_015285295, XM_015285296, XM_015285297, XM_015285321, XM_015285322, XM_015285323, XM_015285324, XM_015285325, XM_015285326, XM_015285327, XM_015285328, XM_015285438, XM_015285439, XM_015285697, XM_015286366, XM_015286586, XM_015286588,
XM_015287342, XM_015287343, XM_015287389, XM_015287456, XM_015287468, XM_015287771, XM_015287860, XM_015287861, XM_015287862, XM_015287863, XM_015287865, XM_015287866, XM_015287867, XM_015287868, XM_015287921, XM_015288379, XM_015288380, XM_015288381, XM_015288382, XM_015288384, XM_015288442, XM_015288602, XM_015288603, XM_015288652, XM_015288654,
XM_015288794, XM_015288799, XM_015288805, XM_015288813, XM_015288827, XM_015289356, XM_015289358, XM_015289393, XM_015289621, XM_015289630, XM_015289631, XM_015289633, XM_015289634, XM_015289635, XM_015289636, XM_015289907, XM_015289911, XM_015290127, XM_015290131, XM_015290132, XM_015290133, XM_015290134, XM_015290220, XM_015290229, XM_015290375,
XM_015290497, XM_015290619, XM_015290670, XM_015290878, XM_015290881, XM_015290999, XM_015291052, XM_015291057, XM_015291140, XM_015291665, XM_015291879, XM_015291898, XM_015291899, XM_015291900, XM_015291901, XM_015291902, XM_015291937, XM_015291940, XM_015291941, XM_015291942, XM_015291943, XM_015291944, XM_015291945, XM_015291947, XM_015291966,
XM_015291967, XM_015291975, XM_015292209, XM_015292210, XM_015292212, XM_015292214, XM_015292248, XM_015292523, XM_015292524, XM_015293158, XM_015293518, XM_015293519, XM_015293945, XM_015294032, XM_015294033, XM_015294110, XM_015294111, XM_015294113, XM_015294488, XM_015294492, XM_015294493, XM_015294568, XM_015294589, XM_015294593, XM_015294594,
XM_015294595, XM_015295709, XM_015295784, XM_015295785, XM_015295845, XM_015295846, XM_015296103, XM_015296290, XM_015296394, XM_015296458, XM_015296701, XM_015296702, XM_015297001, XM_015297011, XM_015297933, XM_015297934, XM_015297936, XM_015298033, XM_015298034, XM_015298035, XM_015298036, XM_015298037, XM_015298038, XM_015298040, XM_015298041,
XM_015298043, XM_015298118, XM_015299519, XM_015300012, XM_015300015, XM_015300016, XM_015300252, XM_015300256, XM_015301124, XM_413805, XM_415769, XM_415853, XM_416008, XM_416117, XM_417306, XM_418719, XM_418870, XM_419832, XM_419890, XM_420039, XM_420402, XM_421946, XM_422137, XM_422352, XM_422725

microRNA: gga-miR-30d
